Factor: TRPS1 (transcriptional repressor GATA binding 1) (part 7 of 14)
Species: Homo sapiens
Database: GTRD 20.06
Method: at least one ChIP-seq meta-cluster of the factor in the promoter, -1000 to +100 bp from the transcription start site

Bound genes, continued:
ENSG00000259702, ENSG00000259707, ENSG00000259709, ENSG00000259712, ENSG00000259717, ENSG00000259720, ENSG00000259722, ENSG00000259723, ENSG00000259725, ENSG00000259738, ENSG00000259746, ENSG00000259750, ENSG00000259753, ENSG00000259755, ENSG00000259763, ENSG00000259774, ENSG00000259775, ENSG00000259781, ENSG00000259784, ENSG00000259786, ENSG00000259788, ENSG00000259799, ENSG00000259826, ENSG00000259827, ENSG00000259839,
ENSG00000259843, ENSG00000259854, ENSG00000259856, ENSG00000259863, ENSG00000259867, ENSG00000259869, ENSG00000259897, ENSG00000259900, ENSG00000259917, ENSG00000259923, ENSG00000259924, ENSG00000259925, ENSG00000259929, ENSG00000259931, ENSG00000259943, ENSG00000259953, ENSG00000259970, ENSG00000259983, ENSG00000259984, ENSG00000259987, ENSG00000259996, ENSG00000260000, ENSG00000260007, ENSG00000260012, ENSG00000260014,
ENSG00000260018, ENSG00000260036, ENSG00000260051, ENSG00000260057, ENSG00000260081, ENSG00000260082, ENSG00000260093, ENSG00000260101, ENSG00000260103, ENSG00000260123, ENSG00000260148, ENSG00000260152, ENSG00000260156, ENSG00000260157, ENSG00000260159, ENSG00000260165, ENSG00000260170, ENSG00000260173, ENSG00000260174, ENSG00000260188, ENSG00000260213, ENSG00000260219, ENSG00000260233, ENSG00000260239, ENSG00000260240,
ENSG00000260247, ENSG00000260249, ENSG00000260269, ENSG00000260274, ENSG00000260275, ENSG00000260281, ENSG00000260282, ENSG00000260285, ENSG00000260290, ENSG00000260308, ENSG00000260317, ENSG00000260318, ENSG00000260328, ENSG00000260338, ENSG00000260340, ENSG00000260341, ENSG00000260342, ENSG00000260345, ENSG00000260347, ENSG00000260350, ENSG00000260352, ENSG00000260357, ENSG00000260371, ENSG00000260375, ENSG00000260382,
ENSG00000260395, ENSG00000260404, ENSG00000260410, ENSG00000260411, ENSG00000260413, ENSG00000260420, ENSG00000260430, ENSG00000260441, ENSG00000260443, ENSG00000260445, ENSG00000260455, ENSG00000260469, ENSG00000260475, ENSG00000260488, ENSG00000260493, ENSG00000260497, ENSG00000260498, ENSG00000260519, ENSG00000260521, ENSG00000260526, ENSG00000260537, ENSG00000260549, ENSG00000260565, ENSG00000260572, ENSG00000260584,
ENSG00000260602, ENSG00000260608, ENSG00000260618, ENSG00000260641, ENSG00000260650, ENSG00000260657, ENSG00000260658, ENSG00000260664, ENSG00000260668, ENSG00000260669, ENSG00000260678, ENSG00000260682, ENSG00000260685, ENSG00000260688, ENSG00000260702, ENSG00000260714, ENSG00000260724, ENSG00000260729, ENSG00000260735, ENSG00000260742, ENSG00000260769, ENSG00000260774, ENSG00000260776, ENSG00000260778, ENSG00000260803,
ENSG00000260806, ENSG00000260812, ENSG00000260836, ENSG00000260837, ENSG00000260851, ENSG00000260860, ENSG00000260865, ENSG00000260870, ENSG00000260874, ENSG00000260877, ENSG00000260882, ENSG00000260889, ENSG00000260892, ENSG00000260899, ENSG00000260905, ENSG00000260908, ENSG00000260910, ENSG00000260914, ENSG00000260924, ENSG00000260927, ENSG00000260944, ENSG00000260990, ENSG00000260991, ENSG00000260992, ENSG00000261002,
ENSG00000261017, ENSG00000261029, ENSG00000261045, ENSG00000261054, ENSG00000261056, ENSG00000261057, ENSG00000261067, ENSG00000261071, ENSG00000261072, ENSG00000261080, ENSG00000261084, ENSG00000261094, ENSG00000261130, ENSG00000261147, ENSG00000261197, ENSG00000261202, ENSG00000261215, ENSG00000261220, ENSG00000261226, ENSG00000261227, ENSG00000261235, ENSG00000261239, ENSG00000261242, ENSG00000261245, ENSG00000261263,
ENSG00000261268, ENSG00000261299, ENSG00000261303, ENSG00000261317, ENSG00000261326, ENSG00000261333, ENSG00000261349, ENSG00000261353, ENSG00000261369, ENSG00000261395, ENSG00000261416, ENSG00000261419, ENSG00000261420, ENSG00000261423, ENSG00000261427, ENSG00000261429, ENSG00000261431, ENSG00000261437, ENSG00000261439, ENSG00000261442, ENSG00000261448, ENSG00000261453, ENSG00000261458, ENSG00000261459, ENSG00000261471,
ENSG00000261485, ENSG00000261487, ENSG00000261514, ENSG00000261522, ENSG00000261548, ENSG00000261549, ENSG00000261553, ENSG00000261574, ENSG00000261575, ENSG00000261582, ENSG00000261588, ENSG00000261595, ENSG00000261604, ENSG00000261606, ENSG00000261608, ENSG00000261611, ENSG00000261612, ENSG00000261614, ENSG00000261635, ENSG00000261647, ENSG00000261680, ENSG00000261691, ENSG00000261702, ENSG00000261717, ENSG00000261723,
ENSG00000261727, ENSG00000261732, ENSG00000261759, ENSG00000261776, ENSG00000261793, ENSG00000261800, ENSG00000261804, ENSG00000261832, ENSG00000261848, ENSG00000261863, ENSG00000261884, ENSG00000261886, ENSG00000261970, ENSG00000262001, ENSG00000262048, ENSG00000262067, ENSG00000262097, ENSG00000262099, ENSG00000262133, ENSG00000262140, ENSG00000262147, ENSG00000262222, ENSG00000262235, ENSG00000262248, ENSG00000262271,
ENSG00000262294, ENSG00000262302, ENSG00000262304, ENSG00000262333, ENSG00000262400, ENSG00000262402, ENSG00000262408, ENSG00000262420, ENSG00000262445, ENSG00000262470, ENSG00000262481, ENSG00000262492, ENSG00000262526, ENSG00000262539, ENSG00000262560, ENSG00000262583, ENSG00000262587, ENSG00000262633, ENSG00000262660, ENSG00000262670, ENSG00000262681, ENSG00000262692, ENSG00000262703, ENSG00000262708, ENSG00000262728,
ENSG00000262730, ENSG00000262759, ENSG00000262772, ENSG00000262803, ENSG00000262831, ENSG00000262870, ENSG00000262879, ENSG00000262880, ENSG00000262903, ENSG00000262920, ENSG00000262950, ENSG00000262953, ENSG00000262959, ENSG00000262962, ENSG00000263013, ENSG00000263017, ENSG00000263020, ENSG00000263045, ENSG00000263063, ENSG00000263082, ENSG00000263096, ENSG00000263107, ENSG00000263125, ENSG00000263146, ENSG00000263154,
ENSG00000263212, ENSG00000263219, ENSG00000263237, ENSG00000263293, ENSG00000263307, ENSG00000263312, ENSG00000263326, ENSG00000263345, ENSG00000263366, ENSG00000263368, ENSG00000263370, ENSG00000263433, ENSG00000263453, ENSG00000263460, ENSG00000263535, ENSG00000263551, ENSG00000263604, ENSG00000263620, ENSG00000263627, ENSG00000263682, ENSG00000263709, ENSG00000263729, ENSG00000263748, ENSG00000263749, ENSG00000263809,
ENSG00000263873, ENSG00000263884, ENSG00000263917, ENSG00000263934, ENSG00000263958, ENSG00000263963, ENSG00000264029, ENSG00000264040, ENSG00000264057, ENSG00000264058, ENSG00000264066, ENSG00000264070, ENSG00000264093, ENSG00000264116, ENSG00000264138, ENSG00000264145, ENSG00000264148, ENSG00000264150, ENSG00000264164, ENSG00000264179, ENSG00000264186, ENSG00000264187, ENSG00000264193, ENSG00000264245, ENSG00000264281,
ENSG00000264289, ENSG00000264300, ENSG00000264324, ENSG00000264340, ENSG00000264373, ENSG00000264431, ENSG00000264435, ENSG00000264443, ENSG00000264488, ENSG00000264527, ENSG00000264538, ENSG00000264545, ENSG00000264570, ENSG00000264575, ENSG00000264589, ENSG00000264630, ENSG00000264644, ENSG00000264655, ENSG00000264662, ENSG00000264663, ENSG00000264668, ENSG00000264714, ENSG00000264772, ENSG00000264813, ENSG00000264834,
ENSG00000264845, ENSG00000264860, ENSG00000264874, ENSG00000264914, ENSG00000264920, ENSG00000264943, ENSG00000264970, ENSG00000265008, ENSG00000265015, ENSG00000265028, ENSG00000265031, ENSG00000265060, ENSG00000265099, ENSG00000265125, ENSG00000265126, ENSG00000265136, ENSG00000265168, ENSG00000265179, ENSG00000265257, ENSG00000265262, ENSG00000265293, ENSG00000265303, ENSG00000265313, ENSG00000265342, ENSG00000265401,
ENSG00000265415, ENSG00000265421, ENSG00000265428, ENSG00000265451, ENSG00000265460, ENSG00000265469, ENSG00000265545, ENSG00000265574, ENSG00000265614, ENSG00000265690, ENSG00000265693, ENSG00000265698, ENSG00000265746, ENSG00000265758, ENSG00000265794, ENSG00000265798, ENSG00000265815, ENSG00000265818, ENSG00000265853, ENSG00000265883, ENSG00000265888, ENSG00000265897, ENSG00000265934, ENSG00000265982, ENSG00000266009,
ENSG00000266013, ENSG00000266036, ENSG00000266042, ENSG00000266048, ENSG00000266050, ENSG00000266101, ENSG00000266117, ENSG00000266120, ENSG00000266149, ENSG00000266155, ENSG00000266179, ENSG00000266184, ENSG00000266188, ENSG00000266202, ENSG00000266208, ENSG00000266236, ENSG00000266256, ENSG00000266270, ENSG00000266296, ENSG00000266302, ENSG00000266304, ENSG00000266312, ENSG00000266364, ENSG00000266373, ENSG00000266416,
ENSG00000266441, ENSG00000266445, ENSG00000266448, ENSG00000266473, ENSG00000266527, ENSG00000266535, ENSG00000266537, ENSG00000266561, ENSG00000266575, ENSG00000266604, ENSG00000266648, ENSG00000266673, ENSG00000266707, ENSG00000266718, ENSG00000266771, ENSG00000266786, ENSG00000266820, ENSG00000266824, ENSG00000266844, ENSG00000266858, ENSG00000266865, ENSG00000266885, ENSG00000266891, ENSG00000266899, ENSG00000266904,
ENSG00000266907, ENSG00000266910, ENSG00000266913, ENSG00000266920, ENSG00000266929, ENSG00000266933, ENSG00000266943, ENSG00000266946, ENSG00000266950, ENSG00000266953, ENSG00000266955, ENSG00000266959, ENSG00000266960, ENSG00000266969, ENSG00000266973, ENSG00000266978, ENSG00000266989, ENSG00000267001, ENSG00000267002, ENSG00000267005, ENSG00000267019, ENSG00000267022, ENSG00000267047, ENSG00000267048, ENSG00000267059,
ENSG00000267063, ENSG00000267082, ENSG00000267084, ENSG00000267101, ENSG00000267102, ENSG00000267110, ENSG00000267113, ENSG00000267116, ENSG00000267120, ENSG00000267121, ENSG00000267129, ENSG00000267140, ENSG00000267142, ENSG00000267144, ENSG00000267147, ENSG00000267149, ENSG00000267150, ENSG00000267153, ENSG00000267157, ENSG00000267165, ENSG00000267166, ENSG00000267168, ENSG00000267170, ENSG00000267173, ENSG00000267174,
ENSG00000267178, ENSG00000267179, ENSG00000267184, ENSG00000267188, ENSG00000267191, ENSG00000267199, ENSG00000267220, ENSG00000267227, ENSG00000267228, ENSG00000267239, ENSG00000267245, ENSG00000267261, ENSG00000267265, ENSG00000267268, ENSG00000267278, ENSG00000267280, ENSG00000267282, ENSG00000267287, ENSG00000267292, ENSG00000267299, ENSG00000267303, ENSG00000267312, ENSG00000267314, ENSG00000267317, ENSG00000267318,
ENSG00000267321, ENSG00000267322, ENSG00000267324, ENSG00000267332, ENSG00000267333, ENSG00000267334, ENSG00000267335, ENSG00000267336, ENSG00000267340, ENSG00000267348, ENSG00000267352, ENSG00000267360, ENSG00000267370, ENSG00000267371, ENSG00000267376, ENSG00000267383, ENSG00000267384, ENSG00000267385, ENSG00000267395, ENSG00000267396, ENSG00000267408, ENSG00000267416, ENSG00000267417, ENSG00000267418, ENSG00000267422,
ENSG00000267426, ENSG00000267432, ENSG00000267436, ENSG00000267446, ENSG00000267472, ENSG00000267475, ENSG00000267477, ENSG00000267484, ENSG00000267497, ENSG00000267506, ENSG00000267507, ENSG00000267512, ENSG00000267517, ENSG00000267518, ENSG00000267519, ENSG00000267530, ENSG00000267532, ENSG00000267533, ENSG00000267552, ENSG00000267554, ENSG00000267558, ENSG00000267559, ENSG00000267561, ENSG00000267570, ENSG00000267581,
ENSG00000267582, ENSG00000267583, ENSG00000267591, ENSG00000267592, ENSG00000267594, ENSG00000267595, ENSG00000267598, ENSG00000267604, ENSG00000267609, ENSG00000267611, ENSG00000267618, ENSG00000267620, ENSG00000267623, ENSG00000267624, ENSG00000267629, ENSG00000267630, ENSG00000267640, ENSG00000267642, ENSG00000267648, ENSG00000267653, ENSG00000267654, ENSG00000267656, ENSG00000267658, ENSG00000267661, ENSG00000267662,
ENSG00000267676, ENSG00000267681, ENSG00000267685, ENSG00000267689, ENSG00000267692, ENSG00000267699, ENSG00000267706, ENSG00000267714, ENSG00000267725, ENSG00000267733, ENSG00000267736, ENSG00000267737, ENSG00000267740, ENSG00000267741, ENSG00000267742, ENSG00000267745, ENSG00000267748, ENSG00000267750, ENSG00000267751, ENSG00000267764, ENSG00000267765, ENSG00000267767, ENSG00000267773, ENSG00000267778, ENSG00000267779,
ENSG00000267799, ENSG00000267827, ENSG00000267852, ENSG00000267858, ENSG00000267874, ENSG00000267905, ENSG00000267938, ENSG00000267952, ENSG00000267980, ENSG00000267986, ENSG00000268049, ENSG00000268053, ENSG00000268061, ENSG00000268067, ENSG00000268070, ENSG00000268080, ENSG00000268083, ENSG00000268100, ENSG00000268105, ENSG00000268107, ENSG00000268116, ENSG00000268133, ENSG00000268140, ENSG00000268148, ENSG00000268157,
ENSG00000268163, ENSG00000268173, ENSG00000268186, ENSG00000268187, ENSG00000268205, ENSG00000268230, ENSG00000268266, ENSG00000268279, ENSG00000268293, ENSG00000268357, ENSG00000268361, ENSG00000268364, ENSG00000268379, ENSG00000268400, ENSG00000268412, ENSG00000268434, ENSG00000268510, ENSG00000268533, ENSG00000268543, ENSG00000268560, ENSG00000268564, ENSG00000268575, ENSG00000268582, ENSG00000268589, ENSG00000268595,
ENSG00000268614, ENSG00000268643, ENSG00000268660, ENSG00000268669, ENSG00000268711, ENSG00000268723, ENSG00000268729, ENSG00000268731, ENSG00000268742, ENSG00000268744, ENSG00000268750, ENSG00000268751, ENSG00000268758, ENSG00000268784, ENSG00000268790, ENSG00000268797, ENSG00000268823, ENSG00000268849, ENSG00000268858, ENSG00000268869, ENSG00000268870, ENSG00000268889, ENSG00000268892, ENSG00000268938, ENSG00000268942,
ENSG00000268975, ENSG00000268983, ENSG00000268992, ENSG00000268995, ENSG00000268997, ENSG00000269012, ENSG00000269014, ENSG00000269019, ENSG00000269026, ENSG00000269028, ENSG00000269032, ENSG00000269037, ENSG00000269038, ENSG00000269054, ENSG00000269095, ENSG00000269107, ENSG00000269110, ENSG00000269118, ENSG00000269119, ENSG00000269139, ENSG00000269145, ENSG00000269148, ENSG00000269153, ENSG00000269172, ENSG00000269179,
ENSG00000269236, ENSG00000269242, ENSG00000269253, ENSG00000269303, ENSG00000269304, ENSG00000269307, ENSG00000269388, ENSG00000269403, ENSG00000269419, ENSG00000269458, ENSG00000269460, ENSG00000269469, ENSG00000269471, ENSG00000269473, ENSG00000269476, ENSG00000269486, ENSG00000269514, ENSG00000269516, ENSG00000269519, ENSG00000269533, ENSG00000269546, ENSG00000269547, ENSG00000269549, ENSG00000269588, ENSG00000269590,
ENSG00000269622, ENSG00000269637, ENSG00000269646, ENSG00000269680, ENSG00000269693, ENSG00000269706, ENSG00000269737, ENSG00000269749, ENSG00000269755, ENSG00000269761, ENSG00000269763, ENSG00000269786, ENSG00000269800, ENSG00000269811, ENSG00000269837, ENSG00000269859, ENSG00000269896, ENSG00000269921, ENSG00000269945, ENSG00000269954, ENSG00000269961, ENSG00000269978, ENSG00000270008, ENSG00000270024, ENSG00000270067,
ENSG00000270069, ENSG00000270084, ENSG00000270110, ENSG00000270132, ENSG00000270136, ENSG00000270149, ENSG00000270160, ENSG00000270177, ENSG00000270189, ENSG00000270204, ENSG00000270228, ENSG00000270234, ENSG00000270243, ENSG00000270252, ENSG00000270255, ENSG00000270257, ENSG00000270259, ENSG00000270269, ENSG00000270299, ENSG00000270313, ENSG00000270316, ENSG00000270324, ENSG00000270332, ENSG00000270342, ENSG00000270344,
ENSG00000270347, ENSG00000270352, ENSG00000270381, ENSG00000270382, ENSG00000270385, ENSG00000270393, ENSG00000270402, ENSG00000270405, ENSG00000270409, ENSG00000270411, ENSG00000270412, ENSG00000270419, ENSG00000270427, ENSG00000270434, ENSG00000270435, ENSG00000270437, ENSG00000270441, ENSG00000270475, ENSG00000270477, ENSG00000270492, ENSG00000270494, ENSG00000270497, ENSG00000270499, ENSG00000270504, ENSG00000270518,
ENSG00000270532, ENSG00000270533, ENSG00000270542, ENSG00000270549, ENSG00000270552, ENSG00000270558, ENSG00000270562, ENSG00000270570, ENSG00000270576, ENSG00000270578, ENSG00000270587, ENSG00000270591, ENSG00000270593, ENSG00000270598, ENSG00000270604, ENSG00000270605, ENSG00000270607, ENSG00000270610, ENSG00000270614, ENSG00000270618, ENSG00000270620, ENSG00000270623, ENSG00000270632, ENSG00000270652, ENSG00000270666,
ENSG00000270673, ENSG00000270681, ENSG00000270682, ENSG00000270689, ENSG00000270690, ENSG00000270695, ENSG00000270699, ENSG00000270705, ENSG00000270706, ENSG00000270709, ENSG00000270710, ENSG00000270711, ENSG00000270712, ENSG00000270714, ENSG00000270719, ENSG00000270726, ENSG00000270727, ENSG00000270729, ENSG00000270739, ENSG00000270745, ENSG00000270754, ENSG00000270761, ENSG00000270762, ENSG00000270764, ENSG00000270766,
ENSG00000270775, ENSG00000270780, ENSG00000270781, ENSG00000270788, ENSG00000270790, ENSG00000270799, ENSG00000270802, ENSG00000270804, ENSG00000270808, ENSG00000270814, ENSG00000270815, ENSG00000270839, ENSG00000270849, ENSG00000270870, ENSG00000270872, ENSG00000270876, ENSG00000270889, ENSG00000270891, ENSG00000270896, ENSG00000270897, ENSG00000270912, ENSG00000270917, ENSG00000270919, ENSG00000270927, ENSG00000270929,
ENSG00000270945, ENSG00000270954, ENSG00000270960, ENSG00000270977, ENSG00000270982, ENSG00000270987, ENSG00000270993, ENSG00000271002, ENSG00000271013, ENSG00000271022, ENSG00000271040, ENSG00000271047, ENSG00000271064, ENSG00000271071, ENSG00000271072, ENSG00000271075, ENSG00000271086, ENSG00000271099, ENSG00000271100, ENSG00000271101, ENSG00000271109, ENSG00000271113, ENSG00000271114, ENSG00000271119, ENSG00000271127,
ENSG00000271129, ENSG00000271138, ENSG00000271149, ENSG00000271150, ENSG00000271159, ENSG00000271163, ENSG00000271173, ENSG00000271180, ENSG00000271181, ENSG00000271192, ENSG00000271196, ENSG00000271200, ENSG00000271219, ENSG00000271220, ENSG00000271222, ENSG00000271232, ENSG00000271240, ENSG00000271251, ENSG00000271253, ENSG00000271264, ENSG00000271267, ENSG00000271269, ENSG00000271275, ENSG00000271299, ENSG00000271307,
ENSG00000271309, ENSG00000271317, ENSG00000271322, ENSG00000271332, ENSG00000271335, ENSG00000271338, ENSG00000271340, ENSG00000271357, ENSG00000271361, ENSG00000271362, ENSG00000271365, ENSG00000271370, ENSG00000271380, ENSG00000271395, ENSG00000271400, ENSG00000271404, ENSG00000271414, ENSG00000271421, ENSG00000271423, ENSG00000271428, ENSG00000271430, ENSG00000271437, ENSG00000271443, ENSG00000271462, ENSG00000271464,
ENSG00000271474, ENSG00000271483, ENSG00000271490, ENSG00000271500, ENSG00000271509, ENSG00000271511, ENSG00000271525, ENSG00000271526, ENSG00000271537, ENSG00000271538, ENSG00000271543, ENSG00000271547, ENSG00000271559, ENSG00000271560, ENSG00000271569, ENSG00000271576, ENSG00000271581, ENSG00000271598, ENSG00000271600, ENSG00000271608, ENSG00000271609, ENSG00000271612, ENSG00000271616, ENSG00000271625, ENSG00000271631,
ENSG00000271644, ENSG00000271664, ENSG00000271666, ENSG00000271677, ENSG00000271680, ENSG00000271681, ENSG00000271698, ENSG00000271707, ENSG00000271711, ENSG00000271714, ENSG00000271727, ENSG00000271741, ENSG00000271758, ENSG00000271784, ENSG00000271793, ENSG00000271810, ENSG00000271849, ENSG00000271853, ENSG00000271855, ENSG00000271857, ENSG00000271880, ENSG00000271888, ENSG00000271918, ENSG00000271938, ENSG00000271943,
ENSG00000271949, ENSG00000271959, ENSG00000271980, ENSG00000271991, ENSG00000272021, ENSG00000272053, ENSG00000272057, ENSG00000272068, ENSG00000272081, ENSG00000272086, ENSG00000272104, ENSG00000272135, ENSG00000272139, ENSG00000272145, ENSG00000272146, ENSG00000272154, ENSG00000272162, ENSG00000272170, ENSG00000272172, ENSG00000272192, ENSG00000272195, ENSG00000272205, ENSG00000272259, ENSG00000272269, ENSG00000272273,
ENSG00000272277, ENSG00000272281, ENSG00000272282, ENSG00000272297, ENSG00000272299, ENSG00000272346, ENSG00000272367, ENSG00000272381, ENSG00000272384, ENSG00000272387, ENSG00000272389, ENSG00000272407, ENSG00000272410, ENSG00000272436, ENSG00000272438, ENSG00000272442, ENSG00000272443, ENSG00000272446, ENSG00000272455, ENSG00000272459, ENSG00000272476, ENSG00000272502, ENSG00000272508, ENSG00000272523, ENSG00000272524,
ENSG00000272525, ENSG00000272554, ENSG00000272556, ENSG00000272562, ENSG00000272579, ENSG00000272617, ENSG00000272619, ENSG00000272639, ENSG00000272645, ENSG00000272647, ENSG00000272657, ENSG00000272660, ENSG00000272661, ENSG00000272662, ENSG00000272663, ENSG00000272677, ENSG00000272679, ENSG00000272692, ENSG00000272693, ENSG00000272710, ENSG00000272721, ENSG00000272724, ENSG00000272734, ENSG00000272741, ENSG00000272752,
ENSG00000272762, ENSG00000272772, ENSG00000272800, ENSG00000272801, ENSG00000272822, ENSG00000272834, ENSG00000272853, ENSG00000272865, ENSG00000272869, ENSG00000272884, ENSG00000272888, ENSG00000272894, ENSG00000272896, ENSG00000272897, ENSG00000272916, ENSG00000272921, ENSG00000272931, ENSG00000272933, ENSG00000272967, ENSG00000272969, ENSG00000272980, ENSG00000272994, ENSG00000273004, ENSG00000273009, ENSG00000273015,
ENSG00000273025, ENSG00000273030, ENSG00000273046, ENSG00000273047, ENSG00000273049, ENSG00000273062, ENSG00000273066, ENSG00000273084, ENSG00000273088, ENSG00000273106, ENSG00000273129, ENSG00000273137, ENSG00000273142, ENSG00000273151, ENSG00000273154, ENSG00000273155, ENSG00000273167, ENSG00000273171, ENSG00000273179, ENSG00000273184, ENSG00000273189, ENSG00000273217, ENSG00000273244, ENSG00000273249, ENSG00000273252,
ENSG00000273259, ENSG00000273265, ENSG00000273269, ENSG00000273270, ENSG00000273272, ENSG00000273291, ENSG00000273297, ENSG00000273299, ENSG00000273331, ENSG00000273340, ENSG00000273341, ENSG00000273345, ENSG00000273352, ENSG00000273356, ENSG00000273373, ENSG00000273398, ENSG00000273407, ENSG00000273432, ENSG00000273433, ENSG00000273472, ENSG00000273485, ENSG00000273497, ENSG00000273512, ENSG00000273536, ENSG00000273541,
ENSG00000273571, ENSG00000273596, ENSG00000273612, ENSG00000273628, ENSG00000273654, ENSG00000273674, ENSG00000273677, ENSG00000273720, ENSG00000273721, ENSG00000273724, ENSG00000273732, ENSG00000273734, ENSG00000273750, ENSG00000273782, ENSG00000273784, ENSG00000273796, ENSG00000273800, ENSG00000273812, ENSG00000273885, ENSG00000273903, ENSG00000273908, ENSG00000273948, ENSG00000273961, ENSG00000274006, ENSG00000274019,
ENSG00000274024, ENSG00000274051, ENSG00000274064, ENSG00000274075, ENSG00000274086, ENSG00000274114, ENSG00000274121, ENSG00000274150, ENSG00000274167, ENSG00000274170, ENSG00000274173, ENSG00000274197, ENSG00000274214, ENSG00000274225, ENSG00000274242, ENSG00000274245, ENSG00000274259, ENSG00000274269, ENSG00000274272, ENSG00000274293, ENSG00000274310, ENSG00000274317, ENSG00000274322, ENSG00000274328, ENSG00000274346,
ENSG00000274356, ENSG00000274397, ENSG00000274430, ENSG00000274446, ENSG00000274468, ENSG00000274481, ENSG00000274491, ENSG00000274500, ENSG00000274527, ENSG00000274547, ENSG00000274551, ENSG00000274562, ENSG00000274569, ENSG00000274579, ENSG00000274605, ENSG00000274627, ENSG00000274647, ENSG00000274649, ENSG00000274693, ENSG00000274716, ENSG00000274717, ENSG00000274721, ENSG00000274732, ENSG00000274740, ENSG00000274760,
ENSG00000274775, ENSG00000274798, ENSG00000274820, ENSG00000274832, ENSG00000274836, ENSG00000274845, ENSG00000274874, ENSG00000274879, ENSG00000274884, ENSG00000274903, ENSG00000274915, ENSG00000274922, ENSG00000274934, ENSG00000274949, ENSG00000274977, ENSG00000274985, ENSG00000275001, ENSG00000275015, ENSG00000275029, ENSG00000275038, ENSG00000275069, ENSG00000275078, ENSG00000275084, ENSG00000275110, ENSG00000275121,
ENSG00000275130, ENSG00000275146, ENSG00000275157, ENSG00000275163, ENSG00000275198, ENSG00000275201, ENSG00000275206, ENSG00000275210, ENSG00000275294, ENSG00000275315, ENSG00000275348, ENSG00000275359, ENSG00000275361, ENSG00000275372, ENSG00000275381, ENSG00000275386, ENSG00000275387, ENSG00000275395, ENSG00000275406, ENSG00000275419, ENSG00000275437, ENSG00000275468, ENSG00000275503, ENSG00000275527, ENSG00000275540,
ENSG00000275547, ENSG00000275559, ENSG00000275589, ENSG00000275613, ENSG00000275630, ENSG00000275634, ENSG00000275645, ENSG00000275646, ENSG00000275674, ENSG00000275689, ENSG00000275693, ENSG00000275725, ENSG00000275733, ENSG00000275756, ENSG00000275772, ENSG00000275784, ENSG00000275787, ENSG00000275801, ENSG00000275811, ENSG00000275833, ENSG00000275834, ENSG00000275839, ENSG00000275871, ENSG00000275875, ENSG00000275915,
ENSG00000275929, ENSG00000275939, ENSG00000275942, ENSG00000275944, ENSG00000275945, ENSG00000275948, ENSG00000275956, ENSG00000275981, ENSG00000276048, ENSG00000276058, ENSG00000276067, ENSG00000276073, ENSG00000276087, ENSG00000276089, ENSG00000276105, ENSG00000276109, ENSG00000276116, ENSG00000276141, ENSG00000276185, ENSG00000276189, ENSG00000276210, ENSG00000276225, ENSG00000276229, ENSG00000276294, ENSG00000276302,
ENSG00000276304, ENSG00000276332, ENSG00000276385, ENSG00000276386, ENSG00000276388, ENSG00000276418, ENSG00000276431, ENSG00000276486, ENSG00000276494, ENSG00000276496, ENSG00000276521, ENSG00000276528, ENSG00000276530, ENSG00000276538, ENSG00000276570, ENSG00000276576, ENSG00000276578, ENSG00000276609, ENSG00000276620, ENSG00000276670, ENSG00000276675, ENSG00000276678, ENSG00000276685, ENSG00000276718, ENSG00000276722,
ENSG00000276758, ENSG00000276771, ENSG00000276784, ENSG00000276805, ENSG00000276828, ENSG00000276859, ENSG00000276868, ENSG00000276873, ENSG00000276892, ENSG00000276923, ENSG00000276945, ENSG00000276949, ENSG00000276958, ENSG00000276963, ENSG00000276991, ENSG00000277013, ENSG00000277035, ENSG00000277040, ENSG00000277041, ENSG00000277072, ENSG00000277103, ENSG00000277108, ENSG00000277112, ENSG00000277119, ENSG00000277142,
ENSG00000277188, ENSG00000277227, ENSG00000277269, ENSG00000277288, ENSG00000277311, ENSG00000277324, ENSG00000277327, ENSG00000277357, ENSG00000277358, ENSG00000277367, ENSG00000277413, ENSG00000277422, ENSG00000277426, ENSG00000277427, ENSG00000277460, ENSG00000277465, ENSG00000277466, ENSG00000277469, ENSG00000277479, ENSG00000277492, ENSG00000277502, ENSG00000277511, ENSG00000277513, ENSG00000277524, ENSG00000277541,
ENSG00000277542, ENSG00000277553, ENSG00000277563, ENSG00000277572, ENSG00000277577, ENSG00000277583, ENSG00000277598, ENSG00000277599, ENSG00000277602, ENSG00000277611, ENSG00000277708, ENSG00000277718, ENSG00000277764, ENSG00000277766, ENSG00000277782, ENSG00000277809, ENSG00000277830, ENSG00000277831, ENSG00000277867, ENSG00000277878, ENSG00000277916, ENSG00000277922, ENSG00000277941, ENSG00000277957, ENSG00000277966,
ENSG00000277968, ENSG00000277971, ENSG00000277981, ENSG00000277986, ENSG00000277994, ENSG00000278004, ENSG00000278009, ENSG00000278013, ENSG00000278020, ENSG00000278041, ENSG00000278050, ENSG00000278055, ENSG00000278077, ENSG00000278102, ENSG00000278106, ENSG00000278144, ENSG00000278181, ENSG00000278200, ENSG00000278205, ENSG00000278215, ENSG00000278217, ENSG00000278218, ENSG00000278234, ENSG00000278237, ENSG00000278324
